Organism: Homo sapiens
Source: miEAA, GO Annotations indirect mature

microRNAs (36):
- hsa-miR-1245a
- hsa-miR-1247-5p
- hsa-miR-1343-5p
- hsa-miR-15a-5p
- hsa-miR-15b-5p
- hsa-miR-16-5p
- hsa-miR-195-5p
- hsa-miR-214-3p
- hsa-miR-26b-5p
- hsa-miR-3150a-3p
- hsa-miR-3175
- hsa-miR-361-3p
- hsa-miR-3619-5p
- hsa-miR-424-5p
- hsa-miR-4286
- hsa-miR-4291
- hsa-miR-4659a-3p
- hsa-miR-4659b-3p
- hsa-miR-4667-5p
- hsa-miR-4691-5p
- hsa-miR-4700-5p
- hsa-miR-497-5p
- hsa-miR-542-5p
- hsa-miR-6749-3p
- hsa-miR-6763-5p
- hsa-miR-6777-5p
- hsa-miR-6792-3p
- hsa-miR-6825-5p
- hsa-miR-6838-5p
- hsa-miR-6875-3p
- hsa-miR-6889-5p
- hsa-miR-761
- hsa-miR-8079
- hsa-miR-8089
- hsa-miR-922
- hsa-miR-939-5p

microRNA set: negative regulation of norepinephrine secretion (GO:0010700)
